Organism: Caenorhabditis elegans
Source: Alliance of Genome Resources curated wild-type expression

Genes expressed here (4):
- elt-6 (Transcription factor elt-6): (Nematoda Life Stage, in situ reporter) PMID:11532911
- pes-1 (Forkhead box protein pes-1): (Nematoda Life Stage, in situ reporter) PMID:8162851
- egl-18 (Putative transcription factor egl-18): (Nematoda Life Stage, in situ reporter) PMID:11532911
- ten-1 (EGF-like domain-containing protein;Teneurin-1;Tox-GHH domain-containing protein): (Nematoda Life Stage, in situ reporter) PMID:15936327

Structure: ABprpap
embryonic cell
Identifier: WBbt:0006013
Parent terms: is a embryonic cell
